ZNF561 (zinc finger protein 561)
Homo sapiens, ChEA3 tissue library, all tissues

Content: genes co-expressed with the factor in samples of this tissue

Co-expressed genes (300):
NCOA2, NDUFA9P1, DCAF16, SLC25A6P3, ASH1L, AC011406.2, BNIP3P40, BRAP, DCUN1D2, CTD-2542C24.14, TNPO1P1, TRMT10A, RP11-114M5.1, ZNF286A, PURB, ANKS1A, CTB-50L17.2, RSL24D1P8, OCLN, TMEM177, IPO5P1, AKAP8, BORA, ZNF121, RPP25,
BTF3L4, FMR1, RUMY2, HSPA9, RPL35AP23, AGGF1P3, DNAJC25-GNG10, LRRC37BP1, RP11-678L1.1, RP11-119H12.1, AGGF1P2, EMC3-AS1, RP11-357G3.2, RASL11B, DAGLB, FZD3, TCF7L2, SLC7A6OS, NOCT, RPL23AP58, MCC, SPRY4, GLI2, YY1AP1, RP3-363L9.1,
MUM1, MRPS6, MIDEAS, AC008753.3, FBXO28, TRIM59, WDFY1, NXPH4, SLC35F5, SPECC1L, DNA2, RBMX, CCDC150, ZNHIT6, TOX3, ZNF433, CNOT9, SLC5A3, RP11-490K7.4, STAM2, WEE1, RP5-850E9.3, PAK5, ZBTB3, DCST1,
RP11-364B6.2, TMEM243, PXYLP1, AHI1, DNAJC2, TGIF1, SUMO4, BRAF, ALKBH8, SULT1A1, TIGAR, PLCXD2, SLC9B1, GOLGA8R, RPS20P15, RNF7, GJC1, ZNF93, ZNF273, TRA2B, ZNF814, EXOC6, NANOG, TIMM23B, TRIM61,
NABP2, PMAIP1, EID2B, TRIM35, GRHL1, NHSL1, SYDE2, NR6A1, ZBBX, OSGEP, KLHDC7A, ZNF367, AC006335.11, ABHD17B, SLC30A1, TSACC, RP11-578F21.2, MPV17L2, ZNF626, SPMIP5, METTL8, TNFRSF10D, TBC1D15, ZNF281, ZNF101,
CTC-359D24.3, H2BW2, NOSTRIN, AC063976.7, PLK2, SH2B3, LYRM1, DACT1, RP11-44F14.1, ATF2, ZNF850, AC016577.1, ZBTB25, HJURP, CREB3L4, QTRT2, MAP4K5, PPM1D, PTBP2, TUBGCP4, B3GALT2, SRP72, ZNF738, CLSPN, CRX,
TTLL5, ARID2, SUB1P3, NANOGNB, INO80C, SRR, PROX2, SLF1, KATNAL1, LLPH, HECW1, INGX, NUDCD2, HELLS, RAX2, CENPV, RP11-6J24.3, PPP5D1P, ZNF525, SIX4, MAP4K3, C18orf54, TTPA, RP4-814D15.2, SOWAHC,
MEX3C, ZNF454, ST13P12, CACHD1, FIGN, ZNF486, ZNF625, HSP90AA1, ZNF551, ZNF483, PABPC1P11, COPS7B, ZNF808, RPSAP52, PDRG1, ZNF286B, HSPH1, GAN, C19orf44, ARHGAP42P5, NANOGP8, TRIML2, SLC33A1, JMJD1C, METTL14,
OSCP1, ACOT11, CFAP74, LRRN1, DDIT3, RP11-1046B16.1, RPP14, ZNF552, ZNF8, SPC24, G3BP1, GTF2H2, KIAA1586, TAF1, ZIC5, ARRDC3, NOP58, MMS22L, RMDN2, KANSL1L, WTAP, ZNF300P1, CCDC38, C6orf141, DMAC2,
CTTNBP2NL, ZPBP2, RBM25, GPR63, CLLU1, SBF2, ZNF543, GMCL1, SMAD4, PCDHGB8P, NOL9, UBE2Q2P1, PAQR9, SLC13A3, ZFP42, CENPK, PODNL1, TRA2A, AC093850.1, ZNF675, ZNF519, AP3M1, POM121L7P, EPHA1, NODAL,
G2E3, METTL15, CEP95, PARD6B, IFT88, SETP5, TNRC6A, CFAP92, USP8, TPR, FOXL2NB, KIAA0232, CIMAP1A, HLA-L, CLN8, LRTOMT, CTD-2583A14.10, ABC7-42404400C24.1, KCTD9, RPS8, RP11-454F8.2, AP4S1, MSANTD3, HMGB1P13, HNRNPR,
CCNC, LSM8, NMNAT1, RP11-1085N6.1, NLE1, ELOC, CREB1, DDX50P1, RP11-460G11.2, RP11-134F2.8, TIGD1, ASTN2, SKIL, FGFBP3, ZNF721, MTFMT, CTC-448F2.3, HTR7P1, AC141586.5, MCF2L2, RBFA, RFC5, NAA15, KIAA1328, PRDM14
